microRNA set: PACSIN3
Species: Homo sapiens
Database: miEAA, miRTarBase mature

microRNAs (5):
- hsa-miR-1-3p
- hsa-miR-124-3p
- hsa-miR-155-5p
- hsa-miR-16-5p
- hsa-miR-24-3p
